Relations of Homo sapiens AMT in curated interaction databases, through Pathway Commons

AMT interacts with HNF4A (BIND) [PMID 14988562]; HSPA8 (BioGRID) [PMID 25036637]; MAPT (BioGRID) [PMID 36634849]; ONECUT1 (BIND) [PMID 14988562]; PDLIM4 (IntAct/BioGRID) [PMID 32296183]; PNPT1 (BioGRID) [PMID 31536960]; PSMA2 (BioGRID) [PMID 26344197]; RIGI (BioGRID) [PMID 32513696]; VAC14 (IntAct/BioGRID) [PMID 32296183]; ZRANB1 (BioGRID) [PMID 35944360].